Organism: Xenopus laevis
Source: Gene Ontology annotations
Aspect: biological process
Evidence codes: IEA electronic annotation; ISS sequence or structural similarity

Genes annotated directly (2):
- uba5.S (ubiquitin like modifier activating enzyme 5 S homeolog): acts upstream of or within, ISS
- ufm1.L (ubiquitin-fold modifier 1 L homeolog): acts upstream of or within, ISS

Genes annotated directly: acts upstream of or within, IEA (4):
- retreg1.L
- retreg3.L
- retreg1.S
- retreg3.S

GO term: reticulophagy
The selective autohagy process in which parts of the endoplasmic reticulum are loaded into autophagosomes, delivered to the vacuole, and degraded in response to changing cellular conditions.
Identifier: GO:0061709
Synonyms: autophagy of the endoplasmic reticulum; autophagy of the ER; endoplasmic reticulum autophagy; ER autophagy; ER-phagy
Parent terms: is a macroautophagy
